# dioxygenase activity

Organism: Aspergillus nidulans FGSC A4
Source: Gene Ontology annotations
Aspect: molecular function
Evidence codes: IBA biological aspect of ancestor; IDA direct assay; IEA electronic annotation; IMP mutant phenotype

Catalysis of the incorporation of both atoms of molecular oxygen (O2) into the substrate.

Genes annotated directly (2):
- ANIA_05028 (protein ppoC): enables, IDA PMID:19878096; IMP PMID:19878096
- ppoA: enables, IDA PMID:19286665

Genes annotated directly: enables, IBA (6):
- ANIA_00764 (intradiol ring-cleavage dioxygenase)
- ANIA_06420 (pirin family protein)
- ANIA_08998 (intradiol ring-cleavage dioxygenase)
- ANIA_04532 (intradiol ring-cleavage dioxygenase)
- ANIA_09363 (intradiol ring-cleavage dioxygenase)
- ANIA_08566 (putative catechol dioxygenase)

Genes annotated directly: enables, IEA (4):
ANIA_06746, ANIA_00881, ANIA_08764, ANIA_02527

Further genes annotated to more specific terms (67):
- fhpA (flavohemoprotein)
- ANIA_00077 (putative oxidoreductase, 2OG-Fe(II) oxygenase family)
- ANIA_00888 (putative JmjC domain protein)
- ANIA_06051 (phytanoyl-CoA dioxygenase family protein)
- ANIA_02200 (TauD/TfdA dioxygenase family protein)
- ANIA_02851 (oxidoreductase, 2OG-Fe(II) oxygenase family)
- jhd1
- ANIA_04070 (uncharacterized protein)
- ANIA_09268 (intradiol ring-cleavage dioxygenase)
- ANIA_04620 (uncharacterized protein)
- ANIA_01676 (uncharacterized protein)
- aof2 (putative lysine-specific histone demethylase Aof2)
- ANIA_05328 (intradiol ring-cleavage dioxygenase)
- ANIA_04012 (uncharacterized protein)
- ANIA_10323 (isopenicillin N synthase family dioxygenase)
- ANIA_02655 (uncharacterized protein)
- ANIA_11090 (TauD/TfdA dioxygenase family protein)
- ANIA_06484 (TauD/TfdA dioxygenase family protein)
- ANIA_01704 (carotenoid oxygenase family protein)
- ANIA_09108 (indoleamine 2,3-dioxygenase family protein)
- ANIA_01858 (indoleamine 2,3-dioxygenase)
- ANIA_07953 (isopenicillin N synthase family dioxygenase)
- ANIA_00526 (isopenicillin N synthase family dioxygenase)
- ANIA_08579 (TauD/TfdA dioxygenase family protein)
- ANIA_07062 (carotenoid oxygenase family protein)
- ANIA_03951 (uncharacterized protein)
- hmgA (homogentisate 1,2-dioxygenase hmgA)
- ANIA_00215 (TauD/TfdA dioxygenase family protein)
- ANIA_02960 (TauD/TfdA dioxygenase family protein)
- ANIA_06424 (uncharacterized protein)
- ANIA_00051 (isopenicillin N synthase family dioxygenase)
- ANIA_03522 (flavohemoglobin fhbB)
- ANIA_07946 (uncharacterized protein)
- alkB (oxidoreductase, 2OG-Fe(II) oxygenase family)
- BNA1
- ANIA_03570 (TauD/TfdA dioxygenase family protein)
- ANIA_10081 (TauD/TfdA family dioxygenase)
- ANIA_01826 (MBL fold metallo-hydrolase)
- ANIA_04203 (intradiol ring-cleavage dioxygenase)
- ANIA_07893 (isopenicillin N synthase family dioxygenase)
- ANIA_01899 (protein hpdA)
- hxnY
- ANIA_10542 (putative JmjC domain protein)
- ANIA_08211 (putative PHD transcription factor (Rum1))
- ANIA_01301 (intradiol ring-cleavage dioxygenase)
- ANIA_07554 (oxidative DNA demethylase)
- ANIA_00477 (uncharacterized protein)
- ANIA_02509 (indoleamine 2,3-dioxygenase)
- ANIA_04111 (TauD/TfdA dioxygenase family protein)
- ANIA_04108 (TauD/TfdA dioxygenase family protein)
- ANIA_05542 (uncharacterized protein)
- ANIA_04081 (putative cysteine dioxygenase Cdo1)
- ANIA_01643 (carotenoid oxygenase family protein)
- ANIA_02198 (TauD/TfdA dioxygenase family protein)
- ANIA_05398 (intradiol ring-cleavage dioxygenase)
- ANIA_10026 (putative oxidoreductase, 2OG-Fe(II) oxygenase family)
- ANIA_07782 (alpha-ketoglutarate-dependent dioxygenase AlkB family protein)
- ANIA_07568 (putative Gamma-butyrobetaine hydroxylase subfamily)
- ANIA_06739 (TauD/TfdA dioxygenase family protein)
- ANIA_02668 (isopenicillin N synthase family dioxygenase)
- ANIA_02390 (isopenicillin N synthase family dioxygenase)
- ANIA_03672 (isopenicillin N synthase family dioxygenase)
- ANIA_06390 (putative homogentisate 1,2-dioxygenase)
- ANIA_01060 (protein kdmA)
- ANIA_07161 (intradiol ring-cleavage dioxygenase)
- ANIA_10527 (putative trimethyllysine dioxygenase TmlH)
- adi1

Identifier: GO:0051213
Parent terms: is a oxidoreductase activity
Child terms with annotated genes: oxidoreductase activity, acting on single donors with incorporation of molecular oxygen, incorporation of two atoms of oxygen (30); 2-oxoglutarate-dependent dioxygenase activity (45); oxidoreductase activity, acting on paired donors, with incorporation or reduction of molecular oxygen, NAD(P)H as one donor, and incorporation of two atoms of oxygen into one donor (2)
